central nervous system myelin maintenance (GO:0032286)
Rattus norvegicus, miEAA, GO Annotations indirect mature

microRNAs (9):
rno-miR-212-3p rno-miR-351-5p rno-miR-21-3p rno-miR-21-5p rno-miR-216a-5p rno-miR-26b-5p rno-miR-26a-5p rno-miR-132-3p rno-miR-144-3p
